# MP_RETINA_ROD_CELL_DEGENERATION

Organism: Mus musculus
Source: MSigDB 2026.2.Mm, Mammalian Phenotype Ontology

a retrogressive impairment of function or destruction of one of the photoreceptor cell types of the vertebrate retina, in which the photopigment is in stacks of membranous disks separate from the outer cell membrane

Members (33):
- Aipl1 (aryl hydrocarbon receptor-interacting protein-like 1)
- Asrgl1 (asparaginase like 1)
- Cacna1f (calcium channel, voltage-dependent, alpha 1F subunit)
- Ccdc66 (coiled-coil domain containing 66)
- Cep290 (centrosomal protein 290)
- Cnga1 (cyclic nucleotide gated channel alpha 1)
- Ctnna1 (catenin alpha 1)
- Elovl4 (ELOVL fatty acid elongase 4)
- Epg5 (ectopic P-granules 5 autophagy tethering factor)
- Fam151b (family with sequence similarity 151, member B)
- Gja10 (gap junction protein, alpha 10)
- Gngt1 (guanine nucleotide binding protein (G protein), gamma transducing activity polypeptide 1)
- Impg2 (interphotoreceptor matrix proteoglycan 2)
- Iqcb1 (IQ calmodulin-binding motif containing 1)
- Lpcat1 (lysophosphatidylcholine acyltransferase 1)
- Lrat (lecithin-retinol acyltransferase (phosphatidylcholine-retinol-O-acyltransferase))
- Lztfl1 (leucine zipper transcription factor-like 1)
- Mertk (MER proto-oncogene tyrosine kinase)
- Myo7a (myosin VIIA)
- Pde6b (phosphodiesterase 6B, cGMP, rod receptor, beta polypeptide)
- Prcd (photoreceptor disc component)
- Ptpn6 (protein tyrosine phosphatase, non-receptor type 6)
- Rho (rhodopsin)
- Rom1 (rod outer segment membrane protein 1)
- Rp1 (retinitis pigmentosa 1 (human))
- Rp1l1 (retinitis pigmentosa 1 homolog like 1)
- Rpe65 (retinal pigment epithelium 65)
- Rpgr (retinitis pigmentosa GTPase regulator)
- Sdccag8 (serologically defined colon cancer antigen 8)
- Slc24a1 (solute carrier family 24 (sodium/potassium/calcium exchanger), member 1)
- Spata7 (spermatogenesis associated 7)
- Tmem138 (transmembrane protein 138)
- Ubb (ubiquitin B)

Exact source: MP:0008451
